# negative regulation of quinolinate biosynthetic process

Organism: Homo sapiens
Source: Gene Ontology annotations
Aspect: biological process
Evidence codes: IDA direct assay

Any process that stops, prevents or reduces the frequency, rate or extent of quinolinate biosynthetic process.

Genes annotated directly (1):
- ACMSD (aminocarboxymuconate semialdehyde decarboxylase): involved in, IDA PMID:12140278

Identifier: GO:1904985
Synonyms: down regulation of quinolinate anabolism; down regulation of quinolinate biosynthesis; down regulation of quinolinate biosynthetic process; down regulation of quinolinate formation; down regulation of quinolinate synthesis; down-regulation of quinolinate anabolism
Parent terms: is a negative regulation of biosynthetic process; is a negative regulation of small molecule metabolic process; is a regulation of quinolinate biosynthetic process
Regulates: negatively regulates quinolinate biosynthetic process
